Clostridium botulinum B1 str. Okra: curated Gene Ontology annotations
Source: UniProt-GOA
Evidence codes: ISS sequence or structural similarity

extracellular region (cellular component, GO:0005576)
- botB (Botulinum neurotoxin type B): located in, ISS

glycerol kinase activity (molecular function, GO:0004370)
- glpK (Glycerol kinase): enables, ISS

metalloendopeptidase activity (molecular function, GO:0004222)
- botB: enables, ISS

glycerol metabolic process (biological process, GO:0006071)
- glpK: involved in, ISS
